Organism: Xenopus tropicalis
Source: Gene Ontology annotations
Aspect: molecular function
Evidence codes: IBA biological aspect of ancestor; IEA electronic annotation

Genes annotated directly (1):
- naglu (N-acetylglucosaminidase, alpha): enables, IEA; IBA

GO term: alpha-N-acetylglucosaminidase activity
Catalysis of the hydrolysis of terminal non-reducing N-acetyl-D-glucosamine residues in N-acetyl-alpha-D-glucosaminides.
Identifier: GO:0004561
Parent terms: is a hexosaminidase activity
